Organism: Homo sapiens
Source: miEAA, GO Annotations indirect mature

microRNAs (49):
- hsa-let-7b-5p
- hsa-miR-106a-3p
- hsa-miR-1226-3p
- hsa-miR-130a-3p
- hsa-miR-130b-3p
- hsa-miR-1323
- hsa-miR-143-5p
- hsa-miR-1911-3p
- hsa-miR-215-3p
- hsa-miR-224-5p
- hsa-miR-301a-3p
- hsa-miR-301b-3p
- hsa-miR-302c-5p
- hsa-miR-3194-3p
- hsa-miR-335-5p
- hsa-miR-3666
- hsa-miR-375-3p
- hsa-miR-377-5p
- hsa-miR-3944-5p
- hsa-miR-4295
- hsa-miR-4320
- hsa-miR-454-3p
- hsa-miR-4667-3p
- hsa-miR-4668-3p
- hsa-miR-4698
- hsa-miR-4733-3p
- hsa-miR-495-3p
- hsa-miR-519a-3p
- hsa-miR-519b-3p
- hsa-miR-519c-3p
- hsa-miR-526b-5p
- hsa-miR-541-5p
- hsa-miR-548o-3p
- hsa-miR-551b-5p
- hsa-miR-5688
- hsa-miR-5691
- hsa-miR-6086
- hsa-miR-633
- hsa-miR-6513-3p
- hsa-miR-6773-3p
- hsa-miR-6805-3p
- hsa-miR-6854-3p
- hsa-miR-6865-3p
- hsa-miR-6879-3p
- hsa-miR-7-1-3p
- hsa-miR-7-2-3p
- hsa-miR-8063
- hsa-miR-8066
- hsa-miR-95-5p

microRNA set: molybdopterin cofactor biosynthetic process (GO:0032324)
